Organism: Mus musculus
Source: Mouse Genome Informatics, Mammalian Phenotype annotations of single-gene genotypes

Genes whose perturbation gives this phenotype (6):
- Col17a1 (collagen, type XVII, alpha 1): Col17a1<em4Dcr>/Col17a1<em4Dcr> PMID:37796769; Col17a1<em5Dcr>/Col17a1<em5Dcr> PMID:37796769; Col17a1<em7Dcr>/Col17a1<em7Dcr> PMID:37796769; 1 more
- Fbn1 (fibrillin 1): Fbn1<tm3Rmz>/Fbn1<tm3Rmz> PMID:16407178
- Tnxb (tenascin XB): Tnxb<tm1Jbrs>/Tnxb<tm1Jbrs> PMID:11925569
- Dpt (dermatopontin): Dpt<tm1Hsh>/Dpt<tm1Hsh> PMID:12230512
- Aspn (asporin): Aspn<tm1.2Mmac>/Aspn<tm1.2Mmac> PMID:28859141
- Ogn (osteoglycin): Ogn<tm1Eta>/Ogn<tm1Eta> PMID:12432342

Further genes annotated to more specific terms (26):
Adamts2 Atp7a Chst14 Col14a1 Col1a1 Col5a1 Col5a2 Dcn Dse Dsg4 Jup Krt10 Lamc2 Loricrin Lox Lum Mia3 oed P3h3 P3h4 Pkp1 Ppib Scd1 Spink5 Thbs2
Tuft1

Phenotype: abnormal skin tensile strength
change from the normal maximum tension the skin can withstand without tearing
Identifier: MP:0005275
Parent terms: is a abnormal skin physiology
Child terms with annotated genes: decreased skin tensile strength (26)
